Organism: Homo sapiens
Source: Probes & Drugs

Targets (39):
- ADORA1 (adenosine A1 receptor): biochemical pActivity 4.75
- ADORA2A (adenosine A2a receptor): biochemical pActivity 4.96
- ADRA1A (adrenoceptor alpha 1A): biochemical pActivity 5.33
- ADRA1B (adrenoceptor alpha 1B): agonist
- ADRA1D (adrenoceptor alpha 1D): agonist
- ADRA2A (adrenoceptor alpha 2A): agonist
- ADRA2B (adrenoceptor alpha 2B): agonist
- ADRA2C (adrenoceptor alpha 2C): biochemical pActivity 5.81
- ADRB1 (adrenoceptor beta 1): agonist
- ADRB2 (adrenoceptor beta 2): agonist
- ADRB3 (adrenoceptor beta 3): agonist
- CA5A (carbonic anhydrase 5A): activator
- CA7 (carbonic anhydrase 7): activator
- CARTPT (CART prepropeptide): agonist
- CYP2A5: biochemical pActivity 5.54
- CYP2A6 (cytochrome P450 family 2 subfamily A member 6): biochemical pActivity 5.46
- DRD2 (dopamine receptor D2): binding agent
- HTR1A (5-hydroxytryptamine receptor 1A): biochemical pActivity 5.27
- HTR1B (5-hydroxytryptamine receptor 1B): biochemical pActivity 5.27
- HTR1D (5-hydroxytryptamine receptor 1D): biochemical pActivity 5.27
- HTR1F (5-hydroxytryptamine receptor 1F): biochemical pActivity 5.27
- HTR2A (5-hydroxytryptamine receptor 2A): biochemical pActivity 5.27
- HTR2B (5-hydroxytryptamine receptor 2B): biochemical pActivity 5.27
- HTR2C (5-hydroxytryptamine receptor 2C): biochemical pActivity 5.27
- HTR3A (5-hydroxytryptamine receptor 3A): biochemical pActivity 5.27
- HTR3B (5-hydroxytryptamine receptor 3B): biochemical pActivity 5.27
- HTR4 (5-hydroxytryptamine receptor 4): biochemical pActivity 5.27
- HTR5A (5-hydroxytryptamine receptor 5A): biochemical pActivity 5.27
- HTR5BP (5-hydroxytryptamine receptor 5B, pseudogene): biochemical pActivity 5.27
- HTR6 (5-hydroxytryptamine receptor 6): biochemical pActivity 5.27
- HTR7 (5-hydroxytryptamine receptor 7): biochemical pActivity 5.27
- MAOA (monoamine oxidase A): biochemical pActivity 4.91
- MAOB (monoamine oxidase B): inhibitor
- SLC18A2 (solute carrier family 18 member A2): inhibitor
- SLC22A3 (solute carrier family 22 member 3): cellular pActivity 4.38
- SLC6A2 (solute carrier family 6 member 2): substrate, agonist; biochemical pActivity 5.05
- SLC6A3 (solute carrier family 6 member 3): negative modulator, releasing agent; biochemical pActivity 6.94; drug target
- SLC6A4 (solute carrier family 6 member 4): binding agent; biochemical pActivity 5.71
- TAAR1 (trace amine associated receptor 1): agonist

Compound: AMPHETAMINE
